# Bacillus thuringiensis toxin hypersensitive WBPhenotype:0002057

Organism: Caenorhabditis elegans
Source: WormEnrichr library Phenotypes WormBase 2018
Set type: genes associated with a phenotype

Genes (124):
acs-1, acs-20, alg-5, algn-13, algn-14, arx-3, arx-5, arx-7, bath-44, C16D2.1, C40H5.8, cab-1, cap-1, ccr-4, cdk-8, cgp-1, cgt-3, cogc-1, col-150, cytb-5.1, dpm-3, dve-1, egl-8, epg-4, exoc-8,
F54B11.11, F59B1.8, fbxa-121, fbxa-195, figl-1, fos-1, gck-3, ger-1, glr-4, gpaa-1, herc-1, hipr-1, hpo-10, hpo-11, hpo-12, hpo-13, hpo-15, hpo-18, hpo-19, hpo-2, hpo-25, hpo-26, hpo-27, hpo-28, hpo-29,
hpo-30, hpo-31, hpo-32, hpo-33, hpo-34, hpo-35, hpo-36, hpo-37, hpo-38, hpo-39, hpo-40, hpo-41, hpo-42, hpo-6, hpo-7, hpo-8, hpo-9, ifo-1, ins-19, ins-31, jun-1, kgb-1, kin-18, kqt-3, lap-1,
let-60, lgc-54, mab-31, mca-1, mdh-1, mek-1, mys-1, nck-1, nhr-127, npl-4.1, npl-4.2, nsy-1, ntl-4, oac-29, obr-1, osr-1, phkg-1, pigk-1, pigs-1, pigw-1, pnk-1, prx-19, prx-2, prx-6, scav-4,
sec-8, shw-3, spcs-2, sphk-1, srg-45, srg-59, sri-64, srw-100, srw-43, srw-71, syx-17, T10C6.7, tat-4, tir-1, ttm-5, unc-43, unc-50, vps-20, vps-32.2, wdr-20, wip-1, Y41D4B.15, Y61A9LA.5, ZK809.8
